increased aerobic running capacity
Mus musculus, Mouse Genome Informatics, Mammalian Phenotype annotations of single-gene genotypes

greater ability to run at defined speeds and/or distances compared to controls

Identifier: MP:0003060
Parent terms: is a abnormal aerobic fitness; is a enhanced exercise endurance

Genes whose perturbation gives this phenotype (6):
- Actn3 (actinin alpha 3): Actn3<tm1Knno>/Actn3<tm1Knno> PMID:17828264
- Calm1 (calmodulin 1): Calm1<em1Gkim>/Calm1<em1Gkim> PMID:30322141
- Cd163 (CD163 antigen): Cd163<tm1(KOMP)Vlcg>/Cd163<tm1(KOMP)Vlcg> PMID:26242746
- Hba-a1 (hemoglobin alpha, adult chain 1): Hba-a1<tm1Shs>/Hba-a1<+> PMID:12458204
- Hbb-b1 (hemoglobin, beta adult major chain): Hbb-b1<tm1Shs>/Hbb-b1<+> PMID:12458204
- Slc25a25 (solute carrier family 25 (mitochondrial carrier, phosphate carrier), member 25): Slc25a25<tm1.1Kz>/Slc25a25<+> PMID:21296886
